# JAK pathway signal transduction adaptor activity

Organism: Gallus gallus
Source: Gene Ontology annotations
Aspect: molecular function
Evidence codes: IEA electronic annotation

The binding activity of a molecule that brings together two molecules of the JAK signal transduction pathway, permitting them to function in a coordinated way.

Genes annotated directly (1):
- IFNAR1 (interferon alpha and beta receptor subunit 1): enables, IEA

Identifier: GO:0008269
Parent terms: is a signaling adaptor activity
